Organism: Caenorhabditis elegans
Source: WormEnrichr library GO Biological Process AutoRIF Predicted zscore
Set type: genes predicted for the term from their co-expression with genes already linked to it

Genes (200):
ikb-1, kgb-1, nhr-32, jph-1, T28D6.4, acs-17, gid-2, memo-1, atgp-1, snf-1, camt-1, nsy-4, klc-2, ina-1, blmp-1, mef-2, lin-17, gmeb-1, math-42, ncl-1, F26F12.3, Y119C1B.10, C33E10.4, soc-2, nhr-18,
F28C1.3, R11F4.1, egl-10, somi-1, mml-1, unc-103, T01D3.3, unc-73, pdcd-2, cey-1, nhr-43, unc-115, hif-1, tag-196, egl-8, tps-2, exc-5, Y64G10A.7, Y70G10A.3, unk-1, K05F1.6, pmpl-1, npr-14, tol-1, rgl-1,
pry-1, F35B3.7, rpm-1, nhx-4, sek-1, Y66D12A.24, atf-6, F58D5.5, R06C1.6, M03D4.4, nhr-105, prk-1, F32B5.7, C44E12.1, Y41D4A.7, R05G6.10, ftt-2, hlh-30, arrd-28, vhp-1, nhr-4, cytb-5.2, ncr-1, dlk-1, M02E1.1,
C36E8.4, rig-1, mak-1, Y45F10A.7, dyf-7, nhr-103, mdt-15, ppm-2, mnk-1, gly-6, dep-1, ttbk-7, egal-1, inx-5, C37E2.2, toe-4, dip-2, ncx-3, inx-17, mlk-1, ham-2, lin-59, sup-37, prkl-1, egl-44,
rpi-2, F32B5.6, nhr-44, mab-31, Y71H2AM.14, nhr-14, ztf-27, let-23, ndnf-1, K11D12.7, ptp-3, ttr-35, daf-4, F43B10.1, K09F5.6, F41C3.8, T14B1.1, aakb-1, C34F6.10, clc-6, elp-1, fbxl-1, unc-94, nhr-101, Y82E9BR.14,
ptp-1, nhr-96, gon-2, toca-1, magu-4, sem-4, W06H8.6, nhr-5, nipi-3, plc-1, ttyh-1, C02B10.3, lpin-1, T23B3.2, daf-19, R04A9.3, wdfy-3, fln-2, T13H5.1, unc-49, nhr-130, kpc-1, ZC443.3, ced-10, wrt-10,
F20C5.6, nhr-100, nhr-19, unc-83, ogt-1, K08E5.5, Y44A6C.1, ace-2, F28B3.10, tps-1, F57A8.1, cest-17, K02A6.3, acy-3, F57G12.1, C44H9.5, Y57G11C.18, crim-1, R07G3.8, smp-1, let-756, miz-1, sdpn-1, pes-4, bam-2,
elt-6, oga-1, magu-2, cnb-1, nhr-46, pmk-3, F33G12.6, B0344.1, php-3, sma-9, daf-5, ZC190.4, mig-38, inx-13, unc-108, nhr-88, F46G10.2, efn-2, F54D1.6, spv-1, nhj-1, F53C3.4, nhr-97, C17H11.6, elt-3

Gene list: gluconeogenesis (GO:0006094)
